# borate transport

Organism: Schizosaccharomyces pombe
Source: Gene Ontology annotations
Aspect: biological process
Evidence codes: IBA biological aspect of ancestor

The directed movement of borate into, out of or within a cell, or between cells, by means of some agent such as a transporter or pore. Borate is the anion (BO3)3-; boron is a group 13 element, with properties which are borderline between metals and non-metals.

Genes annotated directly (1):
- bor1 (HC03 family inorganic anion exchanger): involved in, IBA

Identifier: GO:0046713
Parent terms: is a inorganic anion transport
Child terms with annotated genes: borate transmembrane transport (1)
